# adult dorsal posterior Ilp7 (male) neuron

Organism: Drosophila melanogaster
Source: Alliance of Genome Resources curated wild-type expression

Male version of the adult dorsal posterior Ilp7 neuron, which expresses the male isoform of fruitless (Castellanos et al., 2013). It is a serotonergic neuron that innervates the seminal vesicle (Castellanos et al., 2013). There are 4 of these neurons per organism, which are a subset of the serotonergic abdominal giant neurons (Castellanos et al., 2013). Unlike the female version, this cell is not a motor neuron and expression of postsynaptic glutamate receptors is much lower (Castellanos et al., 2013).

Genes expressed here (2):
- Abd-B (Abdominal B): (adult stage, immunohistochemistry) PMID:23981656
- Ilp7 (Insulin-like peptide 7): (adult stage, immunohistochemistry) PMID:23981656; (adult stage, in situ reporter) PMID:23981656

Identifier: FBbt:00111305
Synonyms: adult male Ilp7 posterior abdominal ganglion neuron
Parent terms: is a adult dorsal posterior Ilp7 neuron; is a serotonergic abdominal giant (male) neuron
